# normal ribosomal S6 protein phosphorylation during vegetative growth

Organism: Schizosaccharomyces pombe
Source: PomBase single-locus phenotype annotations

A cellular process phenotype observed in the vegetative growth phase of the life cycle in which the phosphorylation of the ribosomal small subunit protein S6 is normal (i.e. indistinguishable from wild type).

Genes whose perturbation gives this phenotype (5):
- ste20 (target of rapamycin complex 2 subunit ste20): ste20delta (deletion, Western blot assay) PMID:20144990
- sty1 (mitogen-activated protein kinase Sty1): sty1delta (deletion, Western blot assay) PMID:20144990
- tor1 (TORC2 serine/threonine protein kinase Tor1): tor1delta (deletion, Western blot assay) PMID:20144990
- cgs1 (cAMP-dependent protein kinase regulatory subunit Cgs1): cgs1delta (deletion, Western blot assay) PMID:20144990
- sck2 (serine/threonine protein kinase S6K family Sck2): sck2delta (deletion, Other) PMID:24463365

Identifier: FYPO:0003828
Synonyms: normal ribosome S6 phosphorylation during vegetative growth
Parent terms: is a normal protein phosphorylation during vegetative growth
